Transcription factor: NPAS2 (neuronal PAS domain protein 2)
Species: Homo sapiens
Database: ChEA3 tissue library, ovary
Content: genes co-expressed with the factor in samples of this tissue

Co-expressed genes (299):
MMD, CCKBR, SCARB1, USP13, CUL4B, LCN9, CYP11A1, PPM1L, ITPR1, SCD, STAR, C2CD2, CCDC69, HDC, MRO, PROK1, ACP3, ACSL4, HSD11B1, ELOVL5, MSMO1, RHOU, OSMR, MBOAT4, MGARP,
GNA12, AC004381.8, ALAD, TMEM200A, MOCOS, ZNF275, TCAF2P1, PRKX, TOX2, RPL17P46, SPHKAP, HSD3BP1, INHA, RP11-49I11.3, CYP2AB1P, TMEM229A, NKAIN1, CMAS, FAM170B, CYP51A1P2, HSD3B2, GLRA4, RP11-815D16.1, SLC47A1, SMARCA1,
NTS, SLC6A6, DSG1, RP11-1113L8.2, RP11-293D9.2, ITPRID2, SPATA12, ADAMTS9, RP5-1120P11.4, ST3GAL4, DLK1, RP11-613M10.8, PCNX1, RARRES2P7, DHCR24, PPP5D1P, TGM4, CH17-140K24.8, CLDN20, AOC3, TEKTL1, ZEB2, PRKCA, CMIP, CRISPLD2,
GRAMD1B, ZFAND5, RNF14, FAM86MP, PTGS2, KLHL4, ZCCHC14, HMGCS1, PORCN, RP11-629O4.1, GATA4, THBS4, AC013461.1, CYP51A1, TCAF1, DUSP6, ALDH3A2, JCAD, PAQR3, LRRC8A, CNN2P10, DPYSL3, TAB3, APPL2, DHCR7,
FKBP11, OCRL, VCF1, ECE1, MRAP, SMAD3, PTPRN, TMEM164, GATA6, NUDT16, MAP3K5, ELK1, TFE3, LA16C-60G3.7, AADAC, AQP2, TBL1X, AMOTL1, GOLGA2P10, TMEM150C, RP11-3B12.4, PRKAR2B, PHYKPL, ADORA2BP1, CDK16,
GAS2L1P2, SLTM, KIF13B, CNKSR1, GDF10, RUMY1, CHST3, HMGCR, PTGES, GLI3, TRAM2, LCT, RGL1, ANTXR2, ZNF189, RUNX2, TRMT112P4, KCNIP3, IL6ST, PITPNA, CCDC85A, DUSP5P1, ABHD5, PHF10, SLC6A2,
E2F3P2, SLC46A3, ARHGAP42, RP11-382N13.6, RAB11FIP3, NOBOX, RP11-413E6.2, CTB-50E14.5, SORBS2, SCML2P2, STOM, SERINC3, TRPC3, WASF1, FLNB, RP11-96O20.4, GREB1, DUOX2, NR5A2, LDLR, PLA2G4A, RPL29P30, RP5-1055C14.6, WDR44, DCAF12L2,
FHOD3, KRTAP13-1, RAPGEF4, LRRC3B, WIPF3, FUT4, FAM47A, TNFSF11, HS3ST1, HIF1A, ZBTB40, PAK2, ITGA2, SRPX, MYO1B, ASTL, CELA2B, RP11-155G14.5, ARHGAP20, PANX1, SH3BP5, SETDB2, IRAK3, HCG4B, PRRG1,
ADPRH, EMX1, FKBP5, RBM22P12, HS2ST1, LDLRAD3, GAPDHP74, RP11-536C10.11, ACSS3, PHKA2, SMIM3, ATP1A1, FLRT2, MXRA7, FNDC4, FGFBP2, AC007040.11, TRBJ1-6, HSPE1P3, HMGN2P3, ZNHIT1P1, SEPTIN6, C14orf132, FKBP4P8, GLDN,
UBE2FP1, TRPV3, SQLE, GREB1L, CST2, RTL9, TRBJ1-5, TFPI, RNASE12, BGLAP, PEG3, UGP2, OR4A17P, IDI1, OSBPL6, RAB20, SIMC1, MCL1, LHCGR, KL, NR1D1, DUS4L, RP11-544O24.2, HSPG2, MAP2K1,
GARIN1A, CPM, ASB1, CDRT15L2, KLHL8, ERRFI1, RP11-446H18.1, FDX1P1, PLXNB3, DNMBP, DNAJA3, HSD3BP2, CDC14B, RP11-1012A1.7, TMEM132C, PCSK6, GPATCH8, OR3A5P, PSPC1P2, FOXO1, GASK1B, ASAP1, KIAA1958, OR6E1P, CD99,
MCC, RP11-12D5.2, TBC1D9B, HBBP1, NKX2-6, LL22NC03-30E12.11, HSD17B1, ALOX15B, RP11-294O2.1, AC010132.11, GPC6, PCGF5, OR7E43P, PTPN21, NPY5R, RDX, PWWP2A, MPP1, RP11-761N21.2, RP4-785G19.2, GSPT2, CDK19, NANOGP9, RHBDD2
